Frt
Homo sapiens, Enrichr library Jensen TISSUES

Set type: genes or proteins expressed in a tissue or cell type
Resource: http://tissues.jensenlab.org/

Genes (11):
- ANO9 (anoctamin 9)
- CAV2 (caveolin 2)
- CLCA1 (chloride channel accessory 1)
- CLCA2 (chloride channel accessory 2)
- ETNK1 (ethanolamine kinase 1)
- FARP1 (FERM, ARH/RhoGEF and pleckstrin domain protein 1)
- LDAH (lipid droplet associated hydrolase)
- MRAP2 (melanocortin 2 receptor accessory protein 2)
- MTFP1 (mitochondrial fission process 1)
- RAPGEF5 (Rap guanine nucleotide exchange factor 5)
- SIK3 (SIK family kinase 3)
